Organism: Rattus norvegicus
Source: Rat Genome Database disease ontology annotations
Evidence codes: ISO sequence orthology

Genes annotated directly (19):
- Alox5 (arachidonate 5-lipoxygenase): ISO PMID:11865407
- Alox5ap (arachidonate 5-lipoxygenase activating protein): ISO PMID:11865407
- Cx3cl1 (C-X3-C motif chemokine ligand 1): ISO PMID:20696083
- Cxcl1 (C-X-C motif chemokine ligand 1): ISO PMID:20395558
- Cxcl10 (C-X-C motif chemokine ligand 10): ISO PMID:15764644
- Cxcl3 (C-X-C motif chemokine ligand 3): ISO PMID:20395558
- Cxcl6 (C-X-C motif chemokine ligand 6): ISO PMID:12751040
- Cxcr2 (C-X-C motif chemokine receptor 2): ISO PMID:19864593
- Defb4 (defensin beta 4): ISO PMID:15034083
- Defb5 (defensin beta 5): ISO PMID:15034083
- Ifna2 (interferon alpha 2): treatment, ISO PMID:6381610
- Il10 (interleukin 10): ISO PMID:20696083
- Il1a (interleukin 1 alpha): ISO PMID:10358201
- Il1b (interleukin 1 beta): ISO PMID:7734976
- Il1rn (interleukin 1 receptor antagonist): ISO PMID:10358201; ISO PMID:18279051
- Il33 (interleukin 33): ISO PMID:28471975
- Il4 (interleukin 4): ISO PMID:20644177
- Prdx5 (peroxiredoxin 5): ISO PMID:18219526
- Tslp (thymic stromal lymphopoietin): ISO PMID:28471975

Disease: common cold
An upper respiratory tract disease which involves inflammation of the mucous membranes of the nose, throat, eyes, and eustachian tubes with watery then purulent discharge. This is an acute contagious disease caused by rhinoviruses, human parainfluenza viruses, human respiratory syncytial virus, influenza viruses, adenoviruses, enteroviruses, or metapneumovirus.
Identifier: DOID:10459
Synonyms: acute coryza; acute nasopharyngitis; acute rhinitis; Acute viral rhinopharyngitis; Catarrh; Catarrhs
Parent terms: is a Enterovirus Infections; is a Respiratory Tract Infections; is a upper respiratory tract disease
